Set: PMC9871434-10120 2022 1360 MOESM3 ESM.xlsx-DEA Junnila 2010 PMID 19780053-UP In GC N 77
Species: Homo sapiens
Database: Enrichr library Rummagene signatures
Study: PMC9871434, PMID:19780053
Set type: gene sets mined from supplementary tables of open-access papers
Resource: https://rummagene.com/

Labelled up (80):
PLSCR4, CTHRC1, HEG1, CXCL2, PLAU, WNT5A, GEM, COL1A2, HTRA1, TDO2, COL1A1, ROBO1, POGLUT2, DOCK4, RARRES1, SFRP2, NNMT, SPP1, LAMP3, ABCA1, CTSV, IDO1, CCN1, CXCL9, RAI14,
ITGBL1, FNDC1, SLAMF8, BGN, ALDH1A3, COL3A1, NID2, CD93, HSD11B1, MMD, COL6A3, PMEPA1, CTSL, PDGFRB, PLXDC1, COL4A2, KDM2B, CHN1, SH2B3, LTBP2, COL16A1, THBS1, GUCY1A1, CTSK, CXCL1,
KLHL29, THY1, SPARC, IGFBP7, PPP1R18, THBS4, GREM1, FRZB, FSTL1, COL15A1, TWIST1, IFITM1, COL5A2, CDH5, IFITM3, SULF1, HOXC6, SNX10, OLFML2B, COL5A1, THBS2, ADGRF5, SFRP4, PCDH17, PODXL,
CDH11, RAB31, P3H1, CXCL3, COL4A1
